# condensed chromosome

Organism: Homo sapiens
Source: Harmonizome dataset COMPARTMENTS Curated Protein Localization Evidence Scores
Set type: cellular component
Association: protein-cellular component associations by integrating evidence from manual literature curation
Measurement: association by literature curation

A highly compacted molecule of DNA and associated proteins resulting in a cytologically distinct structure. (Gene Ontology, GO_0000793)

Genes (160):
HMGB2, CENPU, CENPT, SPAG5, ITGB3BP, KIF2C, PLK1, SMC1A, SMC1B, MAD1L1, SGO1, SGO2, BUB1B, CENPV, CENPW, CENPE, HMGB1, ERCC6L, MIS12, CLASP2, SMC4, TPR, CENPO, CENPN, CENPM,
CENPK, CENPH, CENPF, KNSTRN, PMF1, BIRC5, NCAPD2, SMC3, SMC2, SMC5, SMC6, SPC25, SPC24, L3MBTL1, HJURP, NDC80, BLM, NUP37, PPP1CC, CHEK1, CENPA, STAG3, CHAMP1, ZNF207, STRA13,
NTRK1, RRS1, SYCP2, NSMCE1, NSMCE2, CENPS, SMARCA5, CENPC, NSMCE4A, CHMP1A, SEH1L, CSNK1A1, MAD2L1, KNTC1, DYNLT3, NDE1, NSMCE3, SPDL1, BRD4, WAPL, NSL1, AHCTF1, BUB1, KNL1, DSN1,
TP53BP1, CTCF, PINX1, NCAPD3, NUP107, NIFK, INCENP, NUP133, NDEL1, MAD2L1P1, NUF2, SKA1, NCAPH, NCAPG, SKA3, NUP43, NUP85, ZW10, AURKB, AURKC, LIG4, SKA2, ZWINT, RCC1, CBX3,
P3H4, KIFAP3, FKBP6, RAD51, DMC1, SUV39H1, CCNB1, LRPPRC, UBE2I, SYCE3, RAD21L1, RGS12, RAD21, TUBG1, TTN, NOL6, SYCE2, MLH3, MLH1, MSH5, SYCE1, MSH4, NEK2, MACROH2A1, KMT5B,
H2AX, H1-6, CREBBP, LIG3, SUN2, RAD9A, ADD3, SS18L1, AKAP8, PES1, HSPA2, HUS1, TOP2A, KMT5C, RAD9B, REC8, SYCP1, MKI67, CEBPB, FANCD2, BAZ1B, HORMAD1, RNF212, CCNB1IP1, DNMT3L,
CDX2, SYCE1L, ORC2, TOPBP1, CDCA5, TEX11, RPA1, CDK2, TEX12, HUS1B
